Organism: Homo sapiens
Source: ChEA3, ARCHS4 co-expression library
Content: the 300 genes whose expression follows the factor's most closely across public RNA-seq samples

Co-expressed genes (300):
HOXA10, SPINK2, FAM30B, FAM30C, HOXA6, HOXA7, HOXA5, CD34, MACROH2A1, CD164, HOXA11, PRSS57, HOXA3, FLT3, IGHJ1, HHEX, RPS2, TRBV5-6, ZFP36L2, HOXB6, GOLGA8N, RPS4X, ATP8B4, CAT, PRAMEF30P,
MYB, FOXC1, ERG, HOXB3, P2RX1, NPR3, MSRB3, KCNK17, CUL4A, INKA1, GATA2, LRRC75A, STING1, AK2, CYTL1, SPNS3, EGFL7, RNF220, RPS6, HOXD10, HOXD13, GOLGA8J, HOXA13, AVP, PROM1,
TRAV23DV6, IGHJ2P, GNA15, TSPAN32, ZNF703, IRS4, HOXD11, ANGPT1, TARBP1, HOXC4, RPL29, BAHCC1, SERPINB1, NFE2, CRYGD, ARL6IP4, SMIM24, CPXM1, FES, KLHL15, SPN, EEF1G, LMO2, HOXB2, RPL5,
ETS2, MPL, TACC3, EEF1A1P39, IGLL1, DIPK1B, MAPKAPK3, ZFP91, SLC39A3, RNPS1, MAZ, TGFBRAP1, NUCB2, NAPRT, HSH2D, RPS3A, ARHGDIB, SYK, IGHJ1P, PKN3, GCSAML, RPL10A, BTK, EMID1, HOXB9,
CERKL, ZNF503, NRIP1, FPGS, GUCY1A1, IQGAP2, FUT4, EIF3E, CDK6, TTC24, RPL18, HDAC1, LAT2, SLC17A9, MCM5, RAB44, LAIR1, LYL1, BTF3, EWSR1, ZNF768, SMIM3, RPL3, RBM42, STAG3L3,
CD74, HOXB4, BCOR, ITGA4, COMT, TOP1MT, DUT, CDT1, SLFN11, ORAI3, RPL18A, PRAM1, RPS15, CXXC5, UHRF1, ERLIN1, POLD1, RUNX1, SNRPA, RCC1, IGHD2-2, EIF3D, CPT1A, DUS3L, RPS2P5,
GAPT, C1QBP, MRPL16, ZNF711, RNF40, HOXB8, FAM117A, H1-0, LRRC70, CDCA7, COQ8A, FARSA, HLX, RPS3, DND1P1, RPL12, YBX3, MZB1, STT3B, RPL4, MTA1, HNRNPL, CBFA2T3, VAMP8, FLI1,
HOXD9, H1-10, LPCAT2, MEIS1, H2AX, SRSF2, MFNG, CCDC42, PARP1, LMNB2, RPS8, ZNF598, COL5A3, TESPA1, ACADS, EEF2, ATAD3A, TEC, IRF2BP2, RFX8, EEF1B2, PKN1, GMFG, PPP1CC, EIF5A,
ADGRG6, HOXD4, UBA7, DYTN, IMPDH2, ST8SIA6, STX10, TPT1, SEPTIN6, DDX54, CALHM6, PARVG, RCSD1, RPL8, SMC1A, DEPTOR, RPS3AP5, FGF16, TTLL12, HTR1F, MAPK12, TRBVB, PYCARD, AIF1, IGHV3-65,
PMF1, HOXB5, MYO15B, ACSS1, EAF2, MYBBP1A, CCR9, SPEN, RAB37, TRMT1, ANKRD28, GOLGA8M, HOXA4, WRNIP1, CLEC11A, MRPL12, RPL35P2, MAT2A, RUNX2, LBX1, STK26, C1QTNF4, NKX2-3, SFPQ, PHB2,
SLC25A36, IDH2, SERBP1, ABHD14B, NPW, DYNLT5, ZBED3, WDR18, ULK4P1, PYGL, NOP53, RPS3AP41, SRSF9, RPL7A, RUVBL2, DCK, POLE, RAVER1, RPL10, SCRN2, METTL23, TYMS, TM7SF3, RRP1B, YDJC,
GTF3C5, MPG, TFDP1, SF3A2, MCM7, BMI1, HNRNPAB, HOXC6, DDX11, CEBPA, EIF3L, NMI, HAUS5, FAM216A, RAC3, GFI1, FUS, HEXD, LSM7, OR2L2, HNRNPM, AFF1, PGBD4P1, PRKG2, SLC25A6

Transcription factor: HOXA9 (homeobox A9)
